Gene list: PMC4388518-pone.0122396.s004.xls-Bio Down-Homolog - Human Ens Gene ID
Species: Homo sapiens
Database: Enrichr library Rummagene signatures
Study: PMC4388518
Set type: gene sets mined from supplementary tables of open-access papers
Resource: https://rummagene.com/

Labelled down (128):
ISG20 CYP4A11 CYP2A13 KRT74 ACTA2 FAM25C CYP2B6 TACSTD2 KRT75 SLC6A8 SCARA5 KRTAP2-1 PPP1R14A IRF7 LGALS7 PMEL KRT19 DAPL1 KRT5 GBP1 IRF1 KRTAP1-3 KRTAP26-1 DLX3 IFITM2
F3 CXCL10 SERPINB5 TAGLN IFI27L1 MX2 S100A3 CHIA LTF MX1 HSD3B2 FAM25A GPRC5A TNMD VSIG8 HSD3B1 TRIM29 LGALS7B LRATD1 SPIDR KRTAP1-5 CEBPD LAP3 CHAC1 DMAC1
UBE2L6 BMP7 KRT25 KRT86 RSAD2 MYL9 NFKBIA XAF1 CYP2A7 OTOR DPT KRT32 SGK2 OAS2 KRTAP2-4 MMRN2 TMEM204 CRABP1 IFI27L2 PEBP4 PSORS1C2 SPRR1B KRTAP2-2 KRT36 PLAC8
KRTAP2-3 ID1 SERPINA1 HSPB8 GBP3 SLC5A6 KRT82 FAM25G OAS1 CYP4A22 SFN KRT83 KRTAP3-1 KRTAP24-1 KRT14 IFITM3 HBD STAC2 TYRP1 KRTAP1-1 NRIP3 HBA1 KRT27 ISG15 KRT28
TPM2 CYP27A1 HBA2 BATF2 IDO1 IFI27 KRTAP1-4 CYP2A6 CXCL9 KRT72 DSP DCT RAMP1 CST6 KRTDAP KRT35 GBP2 CNN1 LEF1 ACTG2 GPRC5D MLANA MATN4 PCK1 HERC6
HBB KRT85 KRT33A
